ovarian follicle atresia
Bos taurus, Gene Ontology annotations

A periodic process in which immature ovarian follicles degenerate and are subsequently re-absorbed.

Identifier: GO:0001552
Parent terms: is a developmental process involved in reproduction; part of female gonad development
Aspect: biological process
Evidence codes: IEA electronic annotation

Genes annotated directly (1):
- HYAL3 (hyaluronidase 3): involved in, IEA
